FERRY3 (Homo sapiens): relations recorded in curated interaction databases

FERRY3 interacts with CASP6 (IntAct) [PMID 32814053]; CRYZL1 (BioGRID) [PMID 33961781]; E2F1 (BIND) [PMID 12808131]; GAPDHS (BioGRID) [PMID 33961781]; GATD1 (BioGRID) [PMID 33961781]; HMOX2 (IntAct) [PMID 32814053]; IL6R (IntAct/BioGRID) [PMID 28514442, 33961781]; LAMP2 (IntAct) [PMID 32814053]; PPP1R21 (IntAct/BioGRID) [PMID 26496610, 33961781]; PRPF40A (IntAct) [PMID 32814053]; RIGI (BioGRID) [PMID 32513696]; SH3GLB1 (IntAct) [PMID 32814053]; SRC (BioGRID) [PMID 33961781]; TAF1 (BIND) [PMID 12808131]; TBCK (BioGRID) [PMID 33961781]; TCP10L (IntAct/BioGRID) [PMID 28514442, 33961781]; TRIM55 (IntAct/BioGRID) [PMID 31391242]; TRIM63 (IntAct/BioGRID) [PMID 31391242].
FERRY3 is in a complex with CRYZL1 (IntAct) [PMID 14681455, 37267905, 37267906]; GATD1 (IntAct) [PMID 14681455, 37267905, 37267906]; PPP1R21 (IntAct) [PMID 14681455, 37267905, 37267906]; TBCK (IntAct) [PMID 14681455, 37267905, 37267906].